Organism: Homo sapiens
Source: Human Reference Atlas ASCT+B tables
Organ: trachea

Gene markers (10):
- KRT5 (keratin 5)
- TP63 (tumor protein p63)
- EPCAM (epithelial cell adhesion molecule)
- FOXC1 (forkhead box C1)
- TSPAN1 (tetraspanin 1)
- KRT14 (keratin 14)
- ELF3 (E74 like ETS transcription factor 3)
- CTNNB1 (catenin beta 1)
- CDH1 (cadherin 1)
- FXYD3 (FXYD domain containing ion transport regulator 3)

Protein markers (5):
FOXC1, CDH1, KRT5, TP63, KRT14

Cell type: airway submucosal gland duct basal cell, trachea
Located in: submucosal gland collecting duct
